Organism: Xenopus laevis
Source: Gene Ontology annotations
Aspect: biological process
Evidence codes: ISS sequence or structural similarity

Genes annotated directly (1):
- dhx9.L (DEAH-box helicase 9 L homeolog): acts upstream of or within, ISS

Further genes annotated to more specific terms (12):
fmr1.S, cpeb1.L, fmr1.L, rbm24.S, habp4.S, habp4.L, rbm24.L, dapl1.S, impact.L, lin28a.S, dapl1.L, cpeb1.S

GO term: regulation of cytoplasmic translation
Any process that modulates the frequency, rate or extent of cytoplasmic translation.
Identifier: GO:2000765
Parent terms: is a regulation of translation
Regulates: regulates cytoplasmic translation
Child terms with annotated genes: regulation of cytoplasmic translational initiation (1); regulation of cytoplasmic translation in response to stress (1); negative regulation of cytoplasmic translation (10); positive regulation of cytoplasmic translation (2)
